# negative regulation of odontoblast differentiation

Organism: Macaca mulatta
Source: Gene Ontology annotations
Aspect: biological process
Evidence codes: IEA electronic annotation; ISS sequence or structural similarity

Any process that stops, prevents or reduces the frequency, rate or extent of odontoblast differentiation.

Genes annotated directly (1):
- MSX1 (msh homeobox 1): involved in, IEA; ISS

Identifier: GO:1901330
Synonyms: down regulation of odontoblast differentiation; down-regulation of odontoblast differentiation; downregulation of odontoblast differentiation
Parent terms: is a inhibition of neuroepithelial cell differentiation; is a regulation of odontoblast differentiation
Regulates: negatively regulates odontoblast differentiation
